Organism: Mus musculus
Source: Mouse Genome Informatics, Mammalian Phenotype annotations of single-gene genotypes

Genes whose perturbation gives this phenotype (1):
- Ank (progressive ankylosis): Ank<ank>/Ank<ank> PMID:7276519

Phenotype: abnormal transverse acetabular ligament morphology
any structural anomaly of the fibrous continuation of the acetabular labrum that is completely collagenous and contains no chondrocytes or cartilage; it consists of strong, flattened fibers which cross the acetabular notch and convert it into the acetabular foramen through which nutrient vessels and nerves enter the hip joint; it prevents inferior displacement of head of femur
Identifier: MP:0030841
Parent terms: is a abnormal hip joint morphology
